Set: KEGG_MEDICUS_REFERENCE_DRAXIN_MAP1B_AXON_GUIDANCE_SIGNALING
Species: Homo sapiens
Database: MSigDB 2026.2.Hs, KEGG MEDICUS pathways
Description: Pathway Definition from KEGG: DRAXIN -> DCC -| AKT -| GSK3B -> MAP1B == (TUBA+TUBB). DRAXIN-MAP1B axon guidance signaling. Pathway ID: N01833. Pathway type: Reference. Pathway class: nt06541 Cytoskeleton in neurons.
Exact source: N01833

Members (24):
TUBA8, AKT3, MAP1B, TUBB, TUBA3C, TUBB6, TUBA3D, TUBB3, TUBA1B, DRAXIN, TUBA1C, TUBB8, TUBB4B, GSK3B, TUBA1A, TUBB2B, DCC, TUBA4A, AKT2, TUBB4A, TUBA3E, TUBB1, TUBB2A, AKT1
